# PMC10474200__F4

Organism: Homo sapiens
Source: Harmonizome dataset PFOCR Pathway Figure Associations 2024
Set type: pathway
Association: protein-pathway associations extracted from figures in published literature
Measurement: association by literature curation

Interconnectivity between prioritized high confidence transcription factors (Pathway Figure Optical Character Recognition, )

Genes (26):
- ADM (adrenomedullin)
- ARHGDIB (Rho GDP dissociation inhibitor beta)
- AXL (AXL receptor tyrosine kinase)
- BIRC3 (baculoviral IAP repeat containing 3)
- CTSW (cathepsin W)
- CXCR4 (C-X-C motif chemokine receptor 4)
- DLK2 (delta like non-canonical Notch ligand 2)
- EZH2 (enhancer of zeste 2 polycomb repressive complex 2 subunit)
- GAK (cyclin G associated kinase)
- IGFBP2 (insulin like growth factor binding protein 2)
- IRF1 (interferon regulatory factor 1)
- IRF3 (interferon regulatory factor 3)
- LIF (LIF interleukin 6 family cytokine)
- MFN2 (mitofusin 2)
- MIF (macrophage migration inhibitory factor)
- PGR (progesterone receptor)
- PHF19 (PHD finger protein 19)
- PRL (prolactin)
- PSME2 (proteasome activator subunit 2)
- RELA (RELA proto-oncogene, NF-kB subunit)
- RHOU (ras homolog family member U)
- RPS3 (ribosomal protein S3)
- STAT2 (signal transducer and activator of transcription 2)
- STAT4 (signal transducer and activator of transcription 4)
- TEK (TEK receptor tyrosine kinase)
- TNF (tumor necrosis factor)

Study: PMC10474200
Link: https://pfocr.wikipathways.org/figures/PMC10474200__F4.html
